Organism: Gallus gallus
Source: miRDB v6.0
Method: targets predicted by MirTarget, scored from 50 to 100; a score above 80 is most likely real

Predicted targets, score 80 to 90 (33):
- LIF (leukemia inhibitory factor)
- KANSL1L (KAT8 regulatory NSL complex subunit 1 like)
- NEO1 (neogenin 1)
- LOC428119 (olfactory receptor 52I1-like)
- JAKMIP2 (janus kinase and microtubule interacting protein 2)
- PHF21B (PHD finger protein 21B)
- PFN2 (profilin 2)
- MYCBP2 (MYC binding protein 2, E3 ubiquitin protein ligase)
- TCF3 (transcription factor 3)
- DAPK3 (death-associated protein kinase 3)
- HMGN5 (high mobility group nucleosome binding domain 5)
- NXNL1 (nucleoredoxin-like 1)
- TGIF2 (TGFB induced factor homeobox 2)
- PLK2 (polo like kinase 2)
- FBN3 (fibrillin 3)
- KLC1 (kinesin light chain 1)
- RBBP8 (RB binding protein 8, endonuclease)
- YWHAE (tyrosine 3-monooxygenase/tryptophan 5-monooxygenase activation protein epsilon)
- MARVELD2 (MARVEL domain containing 2)
- TGFBR1 (transforming growth factor beta receptor 1)
- CEP135 (centrosomal protein 135)
- PDZRN4 (PDZ domain containing ring finger 4)
- COQ7 (coenzyme Q7, hydroxylase)
- PRKAB1 (protein kinase AMP-activated non-catalytic subunit beta 1)
- MAP3K13 (mitogen-activated protein kinase kinase kinase 13)
- SLC14A2 (solute carrier family 14 member 2)
- RGMA (repulsive guidance molecule family member a)
- DEPTOR (DEP domain containing MTOR-interacting protein)
- YIPF5 (Yip1 domain family member 5)
- NHSL2 (NHS like 2)
- FER (fer (fps/fes related) tyrosine kinase)
- COL18A1 (collagen, type XVIII, alpha 1)
- SLC38A6 (solute carrier family 38 member 6)

Predicted targets, score 90 to 100 (8):
CHPF FLRT3 GAN INPP1 PLEKHG5 PPFIA4 RORB SSH1

Transcript models since retired from RefSeq, score 80 or more (27):
XM_015294047, XM_015284957, XM_015277974, XM_004949410, XM_015275530, XM_015277153, XM_015277149, XM_015278522, XM_015280560, XM_015280558, XM_015288992, XM_425293, XM_015277159, XM_015280559, XM_015277150, XM_015277147, XM_015288991, XM_015277151, XM_015278375, XM_015277234, XM_015277156, XM_015277155, XM_015275474, XM_015277148, XM_015280557,
XM_015277154, XM_015280562

microRNA: gga-miR-12228-3p
